Organism: Mus musculus
Source: miEAA, miRBase Seed family mature

microRNAs (1):
mmu-miR-374b-5p

microRNA set: UAUAAUA
